Gene list: MP_DECREASED_VASODILATION
Species: Mus musculus
Database: MSigDB 2026.2.Mm, Mammalian Phenotype Ontology
Description: less than the expected or normal widening of the lumen of the blood vessels
Exact source: MP:0005591

Members (29):
Apex1, Apoe, Appl1, Asl, Bmal1, Chrm3, Cth, Dhfr, Ednrb, Ier3, Irs1, Irs2, Kcnn4, Klk1, Nos3, P2ry6, Pdc, Pecam1, Prkg1, Ptgdr, Ptk2b, Ptprm, Ramp1, Rgs2, S100a1,
Slc4a7, Smad6, Timp3, Trpc4
